Organism: Homo sapiens
Source: Harmonizome dataset GO Biological Process Annotations 2015
Set type: biological process

Genes (12):
CPA3 ACE ACE2 ATP6AP2 MME ENPEP REN AGT CMA1 ANPEP CTSG CTSZ

Set: angiotensin maturation
The process leading to the attainment of the full functional capacity of angiotensin by conversion of renin substrate into mature angiotensin in the blood. (Gene Ontology, GO_0002003)
Link: http://amigo.geneontology.org/amigo/term/GO:0002003
